histone H3 acetyltransferase activity
Drosophila melanogaster, Gene Ontology annotations

Catalysis of the reaction: acetyl-CoA + histone H3 = CoA + acetyl-histone H3.

Identifier: GO:0010484
Synonyms: H3 histone acetylase activity; H3 histone acetyltransferase activity
Parent terms: is a histone acetyltransferase activity
Child terms with annotated genes: histone H3K14 acetyltransferase activity (2); histone H3K9 acetyltransferase activity (2); histone H3K18 acetyltransferase activity (1); histone H3K23 acetyltransferase activity (1); histone H3K27 acetyltransferase activity (1)
Aspect: molecular function
Evidence codes: IBA biological aspect of ancestor; IDA direct assay; NAS non-traceable author statement

Genes annotated directly (3):
- chm (chameau): enables, IDA PMID:26555228; IBA
- enok (enoki mushroom): enables, IBA
- Gcn5 (Gcn5 acetyltransferase): enables, IDA PMID:18327268; IBA

Complexes and other annotated entities (1):
- CHAT histone acetyltransferase complex: enables, NAS PMID:30559249

Further genes annotated to more specific terms (3):
Ada2b, nej, Taf1
